# autonomic nervous system disease

Organism: Mus musculus
Source: Alliance of Genome Resources disease annotations
Evidence codes: IEA electronic annotation

A peripheral nervous system disease that is located in the autonomic nervous system.

Associated genes (2):
- Gip (gastric inhibitory polypeptide): marker via orthology, IEA based on GIP (Hsa)
- Nfasc (neurofascin): implicated via orthology, IEA based on NFASC (Hsa)

Further genes annotated to more specific terms (36):
Ambra1, Aptx, Atp2b3, Atxn1, Atxn2, Atxn2l, Atxn7, Atxn7l2, Bdnf, Coq2, Dbh, Elp1, Elp3, Fas, Hspa5, Igf2, Klk6, Lbx1, Mir499, Mir96, Mt3, Myo1h, Nup62, Pde10a, Phox2b,
Scn9a, Slc1a1, Slc6a2, Slc6a3, Slc6a6, Snca, Tbp, Tbpl1, Tbpl2, Tlx3, Vac14

Identifier: DOID:11465
Synonyms: ANS (autonomic nervous system) diseases; ANS Disease; ANS diseases; Autonomic Central Nervous System Diseases; Autonomic Disease; Autonomic Diseases
Parent terms: is a peripheral nervous system disease
Child terms with annotated genes: congenital central hypoventilation syndrome (5); paroxysmal extreme pain disorder (1); autonomic neuropathy (1); Primary Dysautonomias (29)
